microRNA set: GO0051726 regulation of cell cycle
Species: Mus musculus
Database: miEAA, miRWalk GO mature

microRNAs (55):
mmu-miR-335-5p, mmu-miR-503-5p, mmu-miR-291b-3p, mmu-miR-136-5p, mmu-miR-425-5p, mmu-miR-103-3p, mmu-miR-449a-5p, mmu-miR-30e-5p, mmu-miR-34b-5p, mmu-miR-93-5p, mmu-miR-205-5p, mmu-miR-217-5p, mmu-miR-21a-5p, mmu-miR-295-3p, mmu-miR-125b-5p, mmu-mir-98, mmu-miR-18a-5p, mmu-mir-137, mmu-miR-302d-3p, mmu-miR-214-3p, mmu-miR-26a-5p, mmu-miR-34c-5p, mmu-miR-210-3p, mmu-miR-340-5p, mmu-miR-181a-5p,
mmu-miR-324-3p, mmu-miR-181a-1-3p, mmu-miR-145a-5p, mmu-miR-297a-5p, mmu-miR-19b-3p, mmu-miR-16-5p, mmu-miR-294-3p, mmu-miR-15a-5p, mmu-miR-122-5p, mmu-miR-124-3p, mmu-miR-190a-5p, mmu-miR-106b-5p, mmu-miR-758-3p, mmu-miR-486a-5p, mmu-miR-497a-5p, mmu-miR-291a-3p, mmu-miR-206-3p, mmu-miR-34a-5p, mmu-miR-133a-3p, mmu-let-7b-5p, mmu-miR-24-3p, mmu-miR-301b-3p, mmu-miR-541-5p, mmu-miR-20a-5p, mmu-miR-223-3p,
mmu-miR-362-5p, mmu-miR-216a-5p, mmu-miR-195a-5p, mmu-miR-29b-3p, mmu-miR-17-5p
